# Pulmonary valves agenesis

Organism: Homo sapiens
Source: Enrichr library Rare Diseases GeneRIF ARCHS4 Predictions
Set type: genes associated with a disease
Resource: https://www.ncbi.nlm.nih.gov/gene/about-generif

Genes (199):
AC013461.1, ACTN2, ADAMTS2, ADAMTS7, ADCY5, ADCY6, ADGRA2, ADPRHL1, ALPK2, ALPK3, ANKRD1, ANO6, ARHGEF17, ATP2A2, ATP2B4, BMP10, C1orf198, C1QTNF1, CACNA1C, CALD1, CASQ2, CAVIN1, CCDC80, CDC42BPB, CDH11,
CHRM2, CKAP4, CKMT2, CLIC4, CMYA5, CNN1, COL12A1, COL16A1, COL1A1, COL1A2, COL3A1, COL4A2, COL5A1, COL5A2, COL6A1, COL6A2, COL6A3, CRIM1, CSDC2, CSRP3, DAG1, DDR2, DENND5A, DKK3, DLC1,
EFEMP2, EPAS1, EXOC6B, EXT1, FABP3, FBLN2, FBLN5, FERMT2, FHL2, FHOD3, FRMD6, FSTL1, GAS6, GATA4, GATA6, GPC1, HAND2, HDLBP, HEG1, HHATL, HRC, HSPB3, HSPB6, HSPB7, HTRA3,
ITGA7, ITGB1, ITGB5, JCAD, JPH2, KANK2, KIF13A, KIF1C, KIRREL1, LAMA2, LAMA4, LAMB1, LAMB2, LAMC1, LDB3, LIMS2, LMO7, LMOD2, LRP1, LTBP1, LTBP2, MACF1, MAP4, MFGE8, MFN2,
MMP15, MPRIP, MRAS, MRC2, MXRA7, MXRA8, MYBPC3, MYH6, MYH7, MYL3, MYL4, MYL7, MYL9, MYLK, MYO1C, MYOCD, MYOM1, MYOM2, MYOZ2, MYZAP, NDST1, NEBL, NEK7, NEXN, NFE2L1,
NID1, NID2, NKX2-5, NMRK2, NPPA, NPY6RP, NTN4, PALLD, PALM2AKAP2, PARVA, PDE1C, PDGFRB, PDLIM5, PGM5, PKP2, PLN, POPDC2, PPP1R12B, PRRX1, PTPN21, PXDN, PXDNL, RBM24, RHOQ, RP11-415I12.2,
RPS6KA2, RYR2, SAMD4A, SASH1, SCN5A, SERPINH1, SETD7, SH3PXD2A, SLC12A4, SLC41A1, SLC4A3, SMAD6, SMTN, SMYD1, SNTA1, SNX18, SORBS1, SORBS2, SPARC, SPTBN1, STRN, STYXL2, SVIL, SYNPO, SYNPO2L,
TAGLN, TANC1, TBX20, TBX5, TEAD1, TECRL, THSD4, TIMP2, TLN1, TNNC1, TNNT2, TNS1, TNS2, TNXB, TOM1L2, TPM1, TPM4, TSPAN9, UNC45B, VCL, XIRP1, YAP1, ZBTB47, ZCCHC24
